negative regulation of neuron migration
Danio rerio, Gene Ontology annotations

Any process that stops, prevents or reduces the frequency, rate or extent of neuron migration.

Identifier: GO:2001223
Synonyms: negative regulation of neuron chemotaxis; negative regulation of neuronal migration
Parent terms: is a negative regulation of cell migration; is a regulation of neuron migration
Regulates: negatively regulates neuron migration
Aspect: biological process
Evidence codes: IBA biological aspect of ancestor; ISS sequence or structural similarity

Genes annotated directly (2):
- nexmifa (neurite extension and migration factor a): involved in, IBA
- srgap2 (SLIT-ROBO Rho GTPase activating protein 2): involved in, ISS
